Gene list: C21orf2
Species: Homo sapiens
Database: Enrichr library BioPlex 2017
Set type: proteins that physically interact with the named protein or belong to its complex
Resource: http://bioplex.hms.harvard.edu/

Genes (10):
ALS2 CAMK2D CAV3 KCTD17 KIF2B ODAD4 SKAP1 TEKT4 VPS26B VTN
